Organism: Xenopus tropicalis
Source: Alliance of Genome Resources disease annotations
Evidence codes: IEA electronic annotation

Associated genes (15):
- bap1 (BRCA1 associated deubiquitinase 1): marker via orthology, IEA based on BAP1 (Hsa)
- chrna7 (cholinergic receptor, nicotinic alpha 7): implicated via orthology, IEA based on CHRNA7 (Hsa)
- emx2 (empty spiracles homeobox 2): marker via orthology, IEA based on EMX2 (Hsa)
- ezh2 (enhancer of zeste 2 polycomb repressive complex 2 subunit): marker via orthology, IEA based on EZH2 (Hsa)
- fmr1 (fragile X messenger ribonucleoprotein 1): implicated via orthology, IEA based on Fmr1 (Dme)
- frx1l (FMR1 autosomal homolog 1): implicated via orthology, IEA based on Fmr1 (Dme)
- fxr1 (FMR1 autosomal homolog 1): implicated via orthology, IEA based on Fmr1 (Dme)
- il7r (interleukin 7 receptor): marker via orthology, IEA based on IL7R (Hsa)
- kdm6a (lysine demethylase 6A): marker via orthology, IEA based on KDM6A (Hsa)
- mlh1 (mutL homolog 1): marker via orthology, IEA based on MLH1 (Hsa)
- ncoa2 (nuclear receptor coactivator 2): marker via orthology, IEA based on NCOA2 (Hsa)
- nf2 (NF2, moesin-ezrin-radixin like (MERLIN) tumor suppressor): implicated via orthology, IEA based on NF2 (Hsa)
- setd2 (SET domain containing 2): implicated via orthology, IEA based on SETD2 (Hsa) | marker via orthology, IEA based on SETD2 (Hsa)
- slc7a5 (solute carrier family 7 member 5): marker via orthology, IEA based on SLC7A5 (Hsa)
- smo (smoothened, frizzled class receptor): marker via orthology, IEA based on SMO (Hsa)

Disease: malignant pleural mesothelioma
A pleural cancer that has material basis in mesothelium cells.
Identifier: DOID:7474
Synonyms: malignant mesothelioma of pleura
Parent terms: is a respiratory system cancer; is a malignant mesothelioma; is a pleural cancer
